Disease: congenital intrinsic factor deficiency
Species: Rattus norvegicus
Database: Rat Genome Database disease ontology annotations
Description: A vitamin B12 deficiency that is characterized by megaloblastic anemia due to the absence of gastric intrinsic factor which results in abnormal vitamin B12 absorption.
Identifier: DOID:0050734
Synonyms: congenital pernicious anemia, due to defect of intrinsic factor; hereditary intrinsic factor deficiency; IFD; intrinsic factor deficiency
Parent terms: is a vitamin B12 deficiency; is a physical disorder; is a pernicious anemia
Evidence codes: ISO sequence orthology

Genes annotated directly (1):
- Cblif (cobalamin binding intrinsic factor): ISO from CTD; ISO from OMIM; ISO from ClinVar PMID:14576042; 1 more
